ATP-gated ion channel activity
Macaca mulatta, Gene Ontology annotations

Enables the transmembrane transfer of an ion by a channel that opens when ATP has been bound by the channel complex or one of its constituent parts.

Identifier: GO:0035381
Parent terms: is a ligand-gated channel activity
Child terms with annotated genes: extracellularly ATP-gated monoatomic cation channel activity (7); mitochondrial ATP-gated potassium channel activity (1); intracellularly ATP-gated ion channel activity (1)
Aspect: molecular function
Evidence codes: IEA electronic annotation

Genes annotated directly (1):
- P2RX5 (purinergic receptor P2X 5): enables, IEA

Further genes annotated to more specific terms (8):
- P2RX1 (purinergic receptor P2X 1)
- CCDC51 (coiled-coil domain containing 51)
- P2RX6 (purinergic receptor P2X 6)
- P2RX3 (purinergic receptor P2X 3)
- CFTR (CF transmembrane conductance regulator)
- P2RX4 (purinergic receptor P2X 4)
- P2RX2 (purinergic receptor P2X 2)
- P2RX7 (purinergic receptor P2X 7)
